Organism: Homo sapiens
Source: Enrichr library DisGeNET
Set type: genes associated with a disease
Resource: https://www.disgenet.org

Genes (387):
ABCB1, ABCC2, ABCC3, ABCG8, ACACA, ACAT1, ACE, ACTN4, ADAMTS13, ADD1, ADIPOQ, ADIPOR1, ADIPOR2, ADM, ADRB2, AFF3, AGER, AGT, AGTR1, AGXT, AHI1, AHSG, ALB, ALOX5, ANLN,
APOA1, APOB, APOE, APOL1, APOL3, APOL4, ARG2, ATM, ATP6AP2, B3GAT1, BCL2, BDKRB1, BDKRB2, BECN1, BGLAP, BMP4, BMS1, BNIP3, BTBD9, C1QL1, C3, C6, CAPG, CAT, CAV1,
CBLIF, CCL14, CCL2, CCL5, CCR1, CCR2, CCR5, CD151, CD19, CD2AP, CD40, CD46, CD68, CEP164, CEP290, CEP83, CFH, CFHR1, CFHR3, CFHR5, CHDH, CHGA, CHP1, CHPT1, CLDN19,
CNDP1, COL1A1, COL4A3, COL4A4, COL4A5, COQ8B, CPT1A, CPT2, CRH, CRP, CST3, CTNS, CUBN, CX3CR1, CXCL8, CXCR2, CXCR4, CYBA, CYBB, CYP1A1, CYP24A1, CYP2B6, CYP2C19, CYP2D6, CYP3A4,
CYP3A5, DCDC2, DDC, DIANPH, DNASE1, DRD1, DSTYK, EDN1, EFNB2, ELMO1, ENPP1, ENTPD1, EPO, EPOR, ESR1, ETF1, F2, F3, FAN1, FBN2, FCAR, FCGR3A, FGB, FGF13, FGF2,
FGF23, FN1, FOXD3, FOXP3, FRMD3, FTO, GALNT3, GATA3, GCKR, GH1, GLA, GLIS2, GNB3, GPX1, GSTK1, GSTT1, GTPBP4, GUCA2B, HAMP, HAVCR1, HBHR, HIF1A, HILPDA, HLA-A, HLA-B,
HLA-DRB1, HMGCR, HMOX1, HNF1B, HNF4A, HNP1, HP, HPT, HSD11B1, HSD11B2, ICAM1, ID2, IFNG, IFT140, IFT54, IGAN1, IGF1, IGHA1, IL10, IL17A, IL17RA, IL1A, IL1B, IL1RN, IL2,
IL20, IL25, IL2RA, IL4, IL6, INF2, INVS, IQCB1, IRS1, ISG20, KCNJ1, KEAP1, KIDINS220, KIR3DL1, KL, KLK1, KLK3, KLK4, KLKB1, KLRC4-KLRK1, KLRK1, KNG1, KNSTRN, KTWS, LAMB2,
LCAT, LCN2, LDLR, LEP, LHCGR, LIMK2, LINC00963, LIPC, LMNA, LPA, LPIN1, LPL, LRP2, LRSAM1, LTB, LZTFL1, MAP2K5, MAPKBP1, MBL2, MCTP2, MEIS1, MEN1, MET, MGP, MICA,
MIR146A, MIR149, MIR196A2, MIR21, MIR214, MIR29A, MIR499A, MIRLET7B, MIRLET7C, MMP2, MMP24, MMP9, MMUT, MPO, MPV17, MSC, MTHFR, MTOR, MTR, MTRF1, MUC1, MUTYH, MYH14, MYH9, MYO1E,
NAT2, NEK8, NFKB1, NOS1, NOS2, NOS3, NPHP1, NPHP3, NPHP4, NPHS1, NPHS2, NPY, NR3C1, NUP107, NUP205, NUP93, NXPH1, OGG1, OLR1, OR10A4, PAPPA, PAX2, PDXP, PGF, PKD1,
PKD2, PLA2G10, PLA2G1B, PLA2G2A, PLAU, PLB1, PLCE1, PLCL1, PLP1, POMC, POSTN, PPARA, PPARG, PRDX5, PRKCB, PRKD1, PRSS54, PRTN3, PTER, PTGER4, PTGES, PTGS2, PTH, PTHLH, PTPRVP,
PVT1, RAC1, RAD51C, RAPGEF5, RBM39, RBM45, RELA, REN, RETN, RGMA, RHOV, RNLS, RREB1, RTN1, S100A4, SARNP, SCEL, SCGB1A1, SDCCAG8, SELE, SEMA6D, SERPINA1, SERPINE1, SETD1A, SFI1,
SGK1, SH3BP4, SIK1, SKOR1, SLC12A3, SLC17A5, SLC22A2, SLC24A5, SLC34A1, SLC3A1, SLC3A2, SLC7A7, SLC9A1, SLC9A3, SLC9A5, SLC9A6, SLC9C1, SLCO6A1, SOAT2, SOD2, SPESP1, SREBF2, ST8SIA4, STAT4, STAT6,
TBC1D9, TCN2, TFPI, TGFB1, TGFB2, TIMP1, TIMP2, TLR3, TLR9, TMEM67, TNF, TNNI3, TPD52, TRPC6, TRPV1, TRPV2, TTC21B, UCP2, UMOD, UTS2, VDR, VEGFA, VHL, VWF, WDR19,
WG, WIPF1, WNT4, WT1, WT3, XPNPEP3, XRCC1, YWHAZ, ZBTB7C, ZFP36, ZMIZ1, ZNF410

Gene list: Chronic kidney disease stage 5
